Organism: Homo sapiens
Source: Enrichr library Rummagene signatures
Set type: gene sets mined from supplementary tables of open-access papers
Resource: https://rummagene.com/

Labelled up (32):
ACLY, ARHGAP12, ATRNL1, BPTF, CAPRIN1, CCNB1, CCNI, CCSER2, CCT4, CSE1L, DTL, FAM120A, FANCL, FAT1, INTS13, KPNB1, PICALM, PSD3, RAB7A, RAPGEF5, REPS1, RTN4, SATB2, SERGEF, SLC38A1,
STAG1, TIAL1, TMEM181, TULP4, UBAP2, WDR41, ZNF536

Gene set: PMC5702449-Table5.XLS-up-GeneName
Study: PMC5702449
